Organism: Rattus norvegicus
Source: PANTHER Pathway, Enrichment Map gene sets
Note: members projected from human orthologs

Genes (36):
Gna14, Gnb1, Gng5, Plcb1, Gng10, Plcd1, Gngt2, Plcb3, Prkcq, Plcg1, Gng7, Gnb4, Oxtr, Gnb5, Prkcd, Prkca, Prkcg, Gnb2, Prkcz, Plcg2, Plcb2, Prkch, Prkce, Gng8, Gng3,
Gna11, Plcz1, Gnb3, Plcb4, Plcl1, Gng12, Plce1, Prkcb, Plcd4, Prkci, Gnaq

Pathway: Oxytocin receptor mediated signaling pathway
Identifier: P04391
